Penicillium oxalicum: curated Gene Ontology annotations
Source: UniProt-GOA
Evidence codes: EXP inferred from experiment

inositol hexakisphosphate 3-phosphatase activity (molecular function, GO:0016158)
- phyA (Phytase A): enables, EXP PMID:24839991

phosphonoacetate hydrolase activity (molecular function, GO:0047400)
- P86807 (Phosphonoacetate hydrolase): enables, EXP PMID:16129582; enables, EXP PMID:12770709
